Phenotype: abnormal nasal mucosa morphology
Species: Mus musculus
Database: Mouse Genome Informatics, Mammalian Phenotype annotations of single-gene genotypes
Description: any structural anomaly of the mucous membrane that lines the nasal cavity
Identifier: MP:0002238
Synonyms: abnormal nasal mucous membrane
Parent terms: is a abnormal nose morphology; is a abnormal respiratory mucosa morphology
Child terms with annotated genes: abnormal nasal mucosa goblet cell morphology (1); abnormal nasal gland morphology (7)

Genes whose perturbation gives this phenotype (5):
- Tnfrsf11a (tumor necrosis factor receptor superfamily, member 11a, NFKB activator): Tnfrsf11a<tm1Imx>/Tnfrsf11a<tm1Imx> PMID:10500098
- Crk (Crk proto-oncogene, adaptor protein): Crk<tm1.1Cur>/Crk<tm1.1Cur> PMID:16880535
- Dlx5 (distal-less homeobox 5): Dlx5<tm1Jlr>/Dlx5<tm1Jlr> PMID:10433912
- Cftr (CF transmembrane conductance regulator): Cftr<tm1Unc>/Cftr<tm1Unc> PMID:1380723
- Gsc (goosecoid homeobox): Gsc<tm1Bhr>/Gsc<tm1Bhr> PMID:7555726

Further genes annotated to more specific terms (8):
- Cdk13 (cyclin dependent kinase 13)
- Eda (ectodysplasin-A)
- Gnptab (N-acetylglucosamine-1-phosphate transferase, alpha and beta subunits)
- Tfcp2l1 (transcription factor CP2-like 1)
- Sec23b (SEC23 homolog B, COPII coat complex component)
- Fgf10 (fibroblast growth factor 10)
- Fgfr2 (fibroblast growth factor receptor 2)
- Gmnc (geminin coiled-coil domain containing)
